PMC8425303-supplementary Figures Tables bbaa435.docx-5-Target CTCF CTCF
Homo sapiens, Enrichr library Rummagene transcription factors

Study: PMC8425303
Set type: gene sets mined from supplementary tables of open-access papers
Resource: https://rummagene.com/

Genes (20):
SP2, CTCFL, FOXA3, SP3, PTF1A, ZFP42, FOXP2, RARA, SP4, SNAI1, TAF1, FOXC1, TAF1L, PATZ1, KLF3, THAP11, MYCN, FOXA1, SP1, FOXM1
